# Monocyte, Synovium

Organism: Homo sapiens
Source: CellMarker 2.0
Tissue: Synovium
Condition: normal

Marker genes (3):
- C1QA (complement C1q A chain): experiment (PMID 31061532)
- CD14 (CD14 molecule): experiment (PMID 20105279, 31061532)
- PTPRC (protein tyrosine phosphatase receptor type C): reported as CD45; experiment (PMID 31061532)

Cell Ontology: CL:0000576
Papers: Flow cytometric characterization of freshly isolated and culture expanded human synovial cell populations in patients with chronic arthritis. Arthritis research & therapy 2010 (PMID 20105279) | Defining inflammatory cell states in rheumatoid arthritis joint synovial tissues by integrating single-cell transcriptomics and mass cytometry. Nature immunology 2019 (PMID 31061532)
